symbiont-mediated hemolysis of host erythrocyte
Aspergillus nidulans FGSC A4, Gene Ontology annotations

The cytolytic destruction of red blood cells, with the release of intracellular hemoglobin, in the host organism by a symbiont. The host is defined as the larger of the organisms involved in a symbiotic interaction.

Identifier: GO:0019836
Synonyms: haemolysis in host; hemolysis by symbiont of host erythrocytes; hemolysis by symbiont of host RBCs; hemolysis by symbiont of host red blood cells; regulation of cytolysis of host cells by symbiont
Parent terms: is a symbiont-mediated cytolysis of host cell
Aspect: biological process
Evidence codes: IEA electronic annotation

Genes annotated directly (1):
- ANIA_01553 (aegerolysin family protein): involved in, IEA
